Organism: Drosophila melanogaster
Source: FlyEnrichr library GO Biological Process GeneRIF Predicted zscore
Set type: genes predicted for the term from their co-expression with genes already linked to it

Genes (98):
AANATL2, AkhR, AlaRS, alpha-PheRS, Arp1, Atg2, Atg7, Atg9, beta-PheRS, cathD, Catsup, cer, CG30031, CG6178, Chc, crq, Cul5, Cyt-b5, daw, DNaseII, Dp1, Dredd, dsb, eIF2gamma, EndoGI,
et, fbl, Fdh, fon, Gale, gammaCOP, Gba1b, Gbp1, GM130, GNBP3, Gnmt, Grasp65, Gtpx, HDAC6, Hem, hll, Idgf1, Idgf2, Idgf3, Idgf6, Ilp6, imd, Indy, IP3K1, Lip4,
LKRSDH, Lrt, Lsd-1, Lsp1gamma, Mfe2, mmy, modSP, Mtpalpha, Mtpbeta, nec, Nmdmc, Nurf-38, obst-E, Pdxk, Pfas, PGRP-SD, PPO1, PPO2, pug, pyd3, Root, Rpn10, Rpt2, Sara, schlank,
Scsalpha1, scu, sds22, Sec5, Sec61alpha, shd, Shmt, Sply, Spn42Da, Spn42Dd, Sr-CI, sturkopf, subdued, svp, Thor, Tig, TppII, tsl, Txl, Ufd1, Uggt, Usp5, v

Gene set: hemolymph coagulation (GO:0042381)
